# NNC 11-1314

Organism: Homo sapiens
Source: Probes & Drugs

Targets (5):
- CHRM5 (cholinergic receptor muscarinic 5): biochemical pActivity 8.33
- CHRM2 (cholinergic receptor muscarinic 2): biochemical pActivity 8.33
- CHRM3 (cholinergic receptor muscarinic 3): agonist; biochemical pActivity 7.4
- CHRM1 (cholinergic receptor muscarinic 1): biochemical pActivity 8.33
- CHRM4 (cholinergic receptor muscarinic 4): biochemical pActivity 8.33
